Cell type: Ionocyte, Epithelium
Species: Homo sapiens
Database: CellMarker 2.0
Cell Ontology: CL:0005006
Papers: Dissecting the cellular specificity of smoking effects and reconstructing lineages in the human airway epithelium. Nature communications 2020 (PMID 32427931)
Tissue: Epithelium
Condition: normal

Marker genes (1):
- FOXI1 (forkhead box I1): experiment (PMID 32427931)
